hsa-miR-4315
Homo sapiens, Harmonizome dataset TargetScan Predicted Conserved microRNA Targets

Link: http://www.targetscan.org/cgi-bin/targetscan/vert_70/targetscan.cgi?mirg=hsa-miR-4315
Set type: microRNA
Association: target gene-microRNA associations predicted using conserved miRNA seed sequences
Measurement: association by computational motif search

Genes (14):
- PDCD10 (programmed cell death 10)
- DPYSL3 (dihydropyrimidinase like 3)
- TWIST1 (twist family bHLH transcription factor 1)
- PTBP2 (polypyrimidine tract binding protein 2)
- TRIM2 (tripartite motif containing 2)
- VCP (valosin containing protein)
- ATXN7L1 (ataxin 7 like 1)
- HOXA11 (homeobox A11)
- ARL4C (ARF like GTPase 4C)
- SMARCD1 (SWI/SNF related BAF chromatin remodeling complex subunit D1)
- MARCKS (myristoylated alanine rich protein kinase C substrate)
- KCNC4 (potassium voltage-gated channel subfamily C member 4)
- KIAA0930 (KIAA0930)
- SRSF1 (serine and arginine rich splicing factor 1)
